TFEB (transcription factor EB)
Homo sapiens, ChEA3 tissue library, lymphatic

Content: genes co-expressed with the factor in samples of this tissue

Co-expressed genes (300):
CD19, RABEP2, CD79A, BLK, CD22, HLA-DOB, NCF1B, FCRL1, STAT6, ATP2A3, FGD2, KDM4B, NCF1, CYB561A3, HLA-DMB, PRKD2, TNFRSF13C, SEMA7A, SEL1L3, POU2AF1, BTK, BANK1, TBC1D27P, MS4A1, TLR10,
ORAI2, CTA-150C2.20, HLA-DOA, ACP5, PARVG, NCF1C, UNC93B1, FCHSD2, DENND4B, HLA-DQA1, TCF3, CCDC88B, PAX5, SYK, PRCD, ICOSLG, DBNL, POLM, GGA2, RHBDF2, SOWAHD, DERL3, GRAPL, FCRLA, CD37,
PNPLA7, BTBD6P1, LYL1, CERS4, HVCN1, PLD4, POU2F2, CARMIL2, CSK, BCAS4, TBC1D22A, PARP15, TTC21A, LPAR5, BLNK, WDFY4, TMEM268, SYTL1, HLA-DQB1, PRAG1, DOK3, MICAL3, MAP4K2, DEPDC5, ANGPTL6,
ZMIZ2, ST6GAL1, RP11-330H6.5, SPI1, STX7, CCDC106, RASGRP2, IRF8, SYVN1, CLEC17A, FCRL5, DNM2, BTN2A2, HEXD, PTPN6, SBF1, HLA-DPB1, MYO9B, PPM1K, TNK2, LINGO3, IQSEC1, INPPL1, CD79B, CPNE5,
FCRL2, ARHGAP27, CD74, PPP6R1, CD180, SYMPK, MAP3K14, IGHD, VAV2, INPP5D, E2F5, SIPA1L3, ATP13A1, RNASET2, LRWD1, MARCHF1, IFNLR1, SLC7A7, JADE2, SIDT2, FCGR2B, QSOX2, SLC2A11, CD40, CARS2,
SLC12A3, DDX51, FAM30C, CBLN3, CTC-281F24.3, SP140, ARL11, TLR6, GM2A, MAPK8IP3, RUBCNL, LRCH4, PLXNA3, GSAP, CLASRP, SRRM2, TMEM86B, HLA-DMA, TRAK1, SPIB, MICAL1, CCDC154, LYN, SYNGR1, ARAP1,
ARHGEF1, EHMT1, SIPA1, DOT1L, ANKRD13A, TSPAN33, IKBKB, RAPGEF1, DCAF15, TLR7, CYBC1, CIITA, RALGPS2, USP6NL, ARID1B, TMEM131, COL19A1, LAPTM5, LILRB1, SLC15A3, FCMR, DENND3, TEP1, BTLA, LIMD2,
TLE3, LARGE2, KCNH8, GRB2, GRK3, KMT2B, ARHGAP45, SLC2A6, FBRS, FMNL3, SIDT1, FCRL3, TNFRSF13B, RBM6, SNAPC4, TUBGCP6, RCSD1, PRKCD, HIP1R, NFKBIE, NSUN5P1, ARHGEF2, HLA-DRA, WNT10A, RUNDC1,
TMC8, ALDH16A1, CNR2, FBXO41, CLCN7, RAB11FIP4, SLC12A9, ATG16L2, BRD4, UNK, GRK2, BNIP3P11, RECQL5, ZNF783, HPS4, ARHGEF18, ADAM28, LENG8, PLEKHF2, IKZF3, KCNN4, ZNF789, NADK, MS4A14, ARHGAP4,
SHISA8, PIK3C2B, ZNF860, FAM53B, HLA-DRB1, CCDC69, KDM2B, MED26, HCG4P11, ZNF107, ZNF439, MKNK2, SLC15A4, REXO1, VAV1, CIAO3, PLEKHA2, IGKV2OR2-2, DTX1, ZC3H12D, GIGYF1, LCN10, GRIPAP1, IQCN, PRR12,
DGKD, SNX8, PAN2, UBA7, OR52N4, C15orf40, ELL3, CARD11, LY86, BCL11A, FBRSL1, RP11-271K11.1, ATP6V1G1P2, ZNF707, GMIP, USF1, QRSL1, CRB2, NRIP2, RP11-564A8.4, SNRNP70, NAPSB, CDK5RAP3, EP400P1, ACIN1,
FADS3, RP11-564A8.8, MAP4K1, METTL21A, TMEM175, OSGEP, FSCN2, SMAP2, STRBP, UGT8, DHX37, CLK3, SF1, CTB-133G6.1, FP325331.1, SPATC1, RERE, OPRL1, ZNF318, NPAP1P6, DENND5B, TRIM38, SETD1A, EHBP1L1, CYTH4
